Set: PMC2490815__F4
Species: Homo sapiens
Database: Harmonizome dataset PFOCR Pathway Figure Associations 2024
Description: IL-12, IL-23 and IL-27 are heterodimeric cytokines signals through Jak-Stat pathway and induce Th1/Th17 differentiation and T-bet expression in T cells (Pathway Figure Optical Character Recognition, )
Study: PMC2490815
Link: https://pfocr.wikipathways.org/figures/PMC2490815__F4.html
Set type: pathway
Association: protein-pathway associations extracted from figures in published literature
Measurement: association by literature curation

Genes (7):
IL23R, STAT4, JAK2, IFNG, STAT3, IL12RB2, TYK2
